Organism: Homo sapiens
Source: Harmonizome dataset PFOCR Pathway Figure Associations 2023
Set type: pathway

Genes (7):
AKAP6, CTNND1, FER, MGAT3, NIN, RANGAP1, UCN3

Gene list: PMC3194179__F2
Ingenuity Pathway Analysis identified ERK as the Top network signaling Hub where the shaded shapes indicate the candidate genes from the present study (Pathway Figure Optical Character Recognition, )
Study: PMC3194179
Link: https://pfocr.wikipathways.org/figures/PMC3194179__F2.html
